MAPK8
Homo sapiens, miEAA, miRTarBase mature

microRNAs (58):
hsa-miR-3613-3p, hsa-miR-4524a-5p, hsa-miR-4775, hsa-miR-497-3p, hsa-miR-126-5p, hsa-miR-4480, hsa-miR-421, hsa-miR-557, hsa-miR-8060, hsa-miR-4280, hsa-miR-450b-5p, hsa-miR-125a-5p, hsa-miR-3190-5p, hsa-miR-7154-5p, hsa-miR-30d-5p, hsa-miR-7703, hsa-miR-4325, hsa-miR-33b-5p, hsa-miR-3662, hsa-miR-30a-5p, hsa-miR-4524b-5p, hsa-miR-892b, hsa-miR-30b-5p, hsa-miR-30e-5p, hsa-miR-888-5p,
hsa-miR-33a-5p, hsa-miR-199a-3p, hsa-miR-664a-3p, hsa-miR-374b-3p, hsa-miR-4795-3p, hsa-miR-548aj-5p, hsa-miR-193a-3p, hsa-miR-140-3p, hsa-miR-496, hsa-miR-3680-3p, hsa-miR-616-5p, hsa-miR-548aw, hsa-miR-193b-3p, hsa-miR-590-3p, hsa-miR-3926, hsa-miR-877-5p, hsa-miR-371b-5p, hsa-miR-214-3p, hsa-miR-373-5p, hsa-miR-203a-3p, hsa-miR-433-3p, hsa-miR-548x-5p, hsa-miR-507, hsa-miR-1277-5p, hsa-miR-10a-5p,
hsa-miR-1468-3p, hsa-miR-4282, hsa-miR-3163, hsa-miR-548g-5p, hsa-miR-548f-5p, hsa-miR-92a-3p, hsa-miR-30c-5p, hsa-miR-548s
